# phospholipid binding

Organism: Mus musculus
Source: Gene Ontology annotations
Aspect: molecular function
Further genes annotated only to more specific terms: 316
Evidence codes: IBA biological aspect of ancestor; IDA direct assay; IEA electronic annotation; IMP mutant phenotype; ISA sequence alignment; ISO sequence orthology; ISS sequence or structural similarity; TAS traceable author statement

Binding to a phospholipid, a class of lipids containing phosphoric acid as a mono- or diester.

Genes annotated directly (33):
- Amph (amphiphysin): enables, IBA; ISO
- Apoa1 (apolipoprotein A-I): enables, IBA; IEA; ISO
- Apoa5 (apolipoprotein A-V): enables, IBA; IEA; ISO
- Apoc3 (apolipoprotein C-III): enables, IBA; ISO
- Apoe (apolipoprotein E): enables, IBA; ISO; IEA
- Apom (apolipoprotein M): enables, IBA; IEA; ISO; ISS PMID:22204862
- Arl6 (ADP-ribosylation factor-like 6): enables, ISS
- Bad (BCL2-associated agonist of cell death): enables, ISS; ISO; IEA
- Baiap2l2 (BAI1-associated protein 2-like 2): enables, IDA PMID:21743456
- Bin2 (bridging integrator 2): enables, ISS; IBA; ISO
- Carmil2 (capping protein regulator and myosin 1 linker 2): enables, ISS; ISO
- Dab1 (disabled 1): enables, TAS PMID:11716507
- Defa4 (defensin, alpha, 4): enables, IDA PMID:12574157
- Dgka (diacylglycerol kinase, alpha): enables, IDA PMID:12832407
- Dysf (dysferlin): enables, ISS; ISO
- Myo1c (myosin IC): enables, TAS PMID:15976448
- Myof (myoferlin): enables, IMP PMID:17702744; IBA; IEA; ISO
- Nme4 (NME/NM23 nucleoside diphosphate kinase 4): enables, ISS; ISO
- Nsfl1c (NSFL1 (p97) cofactor (p47)): contributes to, ISO
- Numb (NUMB endocytic adaptor protein): enables, IDA PMID:10551880
- Pacsin1 (protein kinase C and casein kinase substrate in neurons 1): enables, IDA PMID:20404169; IBA; ISO; IEA
- Pitpna (phosphatidylinositol transfer protein, alpha): enables, ISO PMID:11104777
- Pitpnb (phosphatidylinositol transfer protein, beta): enables, ISA PMID:11104777
- Pitpnm1 (phosphatidylinositol transfer protein, membrane-associated 1): enables, ISA PMID:11104777
- Pitpnm2 (phosphatidylinositol transfer protein, membrane-associated 2): enables, ISA PMID:11104777
- Sgip1 (SH3-domain GRB2-like (endophilin) interacting protein 1): enables, IDA PMID:17626015
- Syt14 (synaptotagmin XIV): enables, IDA PMID:12801916; IBA; IEA
- Syt16 (synaptotagmin XVI): enables, IDA PMID:12801916; IBA; IEA
- Sytl3 (synaptotagmin-like 3): enables, IDA PMID:11243866
- Sytl4 (synaptotagmin-like 4): enables, IDA PMID:10497219; IEA
- Tiam1 (T cell lymphoma invasion and metastasis 1): enables, IDA PMID:12525493
- Ticam2 (TIR domain containing adaptor molecule 2): enables, IDA PMID:18297073
- Vamp2 (vesicle-associated membrane protein 2): enables, IDA PMID:12145198

Genes annotated directly: enables, IBA (29):
- Apoa4 (apolipoprotein A-IV)
- Arfip1 (ARF interacting protein 1)
- Arfip2 (ARF interacting protein 2)
- Bin1 (bridging integrator 1)
- Clint1 (clathrin interactor 1)
- Dapp1 (dual adaptor for phosphotyrosine and 3-phosphoinositides 1)
- Enthd1 (ENTH domain containing 1)
- Epn1 (epsin 1)
- Epn2 (epsin 2)
- Epn3 (epsin 3)
- Gle1 (GLE1 RNA export mediator)
- Mtss1 (MTSS I-BAR domain containing 1)
- Mtss2 (MTSS I-BAR domain containing 2)
- Nup35 (nucleoporin 35)
- Nup62 (nucleoporin 62)
- Nup62cl (nucleoporin 62 C-terminal like)
- Oc90 (otoconin 90)
- Pacsin2 (protein kinase C and casein kinase substrate in neurons 2)
- Pacsin3 (protein kinase C and casein kinase substrate in neurons 3)
- Pick1 (protein interacting with C kinase 1)
- Pla2g10 (phospholipase A2, group X)
- Pla2g1b (phospholipase A2, group IB, pancreas)
- Pla2g2c (phospholipase A2, group IIC)
- Pla2g2d (phospholipase A2, group IID)
- Pla2g2e (phospholipase A2, group IIE)
- Pla2g2f (phospholipase A2, group IIF)
- Pla2g5 (phospholipase A2, group V)
- Plekha1 (pleckstrin homology domain containing A1)
- Plekha2 (pleckstrin homology domain containing A2)

Genes annotated directly: enables, IEA; ISO (16):
- Agap1 (ArfGAP with GTPase domain, ankyrin repeat and PH domain 1)
- Apoa2 (apolipoprotein A-II)
- Apob (apolipoprotein B)
- Apoh (apolipoprotein H)
- Arhgap26 (Rho GTPase activating protein 26)
- Arhgap44 (Rho GTPase activating protein 44)
- Epdr1 (ependymin related 1)
- Gabarapl1 (GABA type A receptor associated protein like 1)
- Jag1 (jagged 1)
- Nr5a1 (nuclear receptor subfamily 5, group A, member 1)
- Ophn1 (oligophrenin 1)
- Pla2g7 (phospholipase A2, group VII (platelet-activating factor acetylhydrolase, plasma))
- Pon1 (paraoxonase 1)
- Prex1 (phosphatidylinositol-3,4,5-trisphosphate-dependent Rac exchange factor 1)
- Ptafr (platelet-activating factor receptor)
- Slc9a1 (solute carrier family 9 (sodium/hydrogen exchanger), member 1)

Genes annotated directly: enables, ISO (16):
Bdh1, Marcks, Plcd1, Plin3, Bscl2, Snca, Nr5a2, Map1lc3a, Psap, Plin1, F3, Fabp1, Cibar1, Got2, Anxa1, F10

Genes annotated directly: enables, ISO; IEA (8):
Plcb2, Lpar1, Otc, Lpar3, Cps1, Map1b, Faah, Syt1

Genes annotated directly: enables, IEA (19):
Hip1, Hip1r, Picalm, Psd, Psd2, Rasa2, Rasa4, Snap91, Sptbn1, Sptbn2, Sptbn4, Syt10, Syt3, Syt6, Syt9, Sytl5, Unc13a, Unc13b, Unc13c

Genes annotated directly: enables, ISS; IEA; ISO (6):
- Anxa9 (annexin A9)
- Arhgap35 (Rho GTPase activating protein 35)
- Baiap3 (BAI1-associated protein 3)
- Cptp (ceramide-1-phosphate transfer protein)
- Prkci (protein kinase C, iota)
- Trem2 (triggering receptor expressed on myeloid cells 2)

Identifier: GO:0005543
Parent terms: is a lipid binding
Child terms with annotated genes: phosphatidylserine binding (75); calcium-dependent phospholipid binding (53); 1-phosphatidylinositol binding (14); phosphatidylethanolamine binding (15); phosphatidylcholine binding (29); GPI anchor binding (10); lysophosphatidic acid binding (8); phosphatidic acid binding (26); phosphatidylglycerol binding (20); phosphatidylinositol phosphate binding (199); ceramide 1-phosphate binding (5)
